# gga-miR-6713-3p

Organism: Gallus gallus
Source: miRDB v6.0
Method: targets predicted by MirTarget, scored from 50 to 100; a score above 80 is most likely real

Predicted targets, score 80 to 90 (48):
AGPAT5, ANO5, ARFGAP2, BTBD10, CAMKK2, CASP10, CCSER1, CENPL, CSDE1, DCDC2, DENND4C, DPY19L4, ERAP1, FAS, FTL, GCLC, GDI1, GFRA1, GID8, GNB4, GPIHBP1, KCTD6, KIF2A, KPNA3, LATS2,
MAP3K15, METTL11B, MTMR6, NCALD, NTAN1, PICALM, PROM1, PSAP, RCSD1, REV3L, RTN1, SLC22A16, SREK1, STARD9, SYNGR3, SZRD1, TAF2, TRMT61A, TRPM5, TRRAP, USP24, VGLL4, ZC3H12B

Predicted targets, score 90 to 100 (14):
C2orf76, CDR2, CIP2A, DIO2, FAM26E, GPBP1L1, JKAMP, PCDH10, PIGG, RASSF8, RD3L, RNF170, TNRC6C, ZFHX3

Transcript models since retired from RefSeq, score 80 or more (24):
- XM_015275946
- XM_015278819
- XM_015279090
- XM_015280196
- XM_015280426
- XM_015280430
- XM_015280432
- XM_015280488
- XM_015281477
- XM_015285367
- XM_015285750
- XM_015286182
- XM_015286183
- XM_015286681
- XM_015288356
- XM_015288813
- XM_015290375
- XM_015291508
- XM_015292547
- XM_015294043
- XM_015294299
- XM_015294313
- XM_015294314
- XM_015299507
